Organism: Homo sapiens
Source: miEAA, miRPathDB GO Biological process mature

microRNAs (2):
hsa-miR-494-3p, hsa-miR-138-5p

microRNA set: 'de novo' posttranslational protein folding
